# congenital nystagmus 1

Organism: Drosophila melanogaster
Source: Alliance of Genome Resources disease annotations
Evidence codes: IEA electronic annotation

A congenital nystagmus that has material basis in mutation in the FRMD7 gene (FERM domain-containing-7) on chromosome Xq26.

Associated genes (1):
- Cdep (Chondrocyte-derived ezrin-like domain containing protein): implicated via orthology, IEA based on FRMD7 (Hsa), Frmd7 (Mmu)

Identifier: DOID:0111790
Synonyms: congenital motor nystagmus; congenital motor nystagmus 1; FRMD7-related condition; FRMD7-RELATED DISORDERS; FRMD7-related infantile nystagmus; NYS1
Parent terms: is a X-linked recessive disease; is a congenital nystagmus
